# detection of wounding

Organism: Mus musculus
Source: Gene Ontology annotations
Aspect: biological process
Evidence codes: IMP mutant phenotype

The series of events by which an injury stimulus is received and converted into a molecular signal.

Genes annotated directly (1):
- Foxf1 (forkhead box F1): acts upstream of or within, IMP PMID:12500195

Identifier: GO:0014822
Synonyms: detection of injury
Parent terms: is a detection of external stimulus; is a response to wounding
